phenylalanine-tRNA ligase complex
Pseudomonas aeruginosa PAO1, Gene Ontology annotations

An enzyme complex that catalyzes the ligation of phenylalanine to tRNA(Phe), forming L-phenylalanyl-tRNA(Phe).

Identifier: GO:0009328
Parent terms: is a catalytic complex; part of cytoplasm
Aspect: cellular component
Evidence codes: IBA biological aspect of ancestor

Genes annotated directly (1):
- pheT (phenylalanine--tRNA ligase subunit beta): part of, IBA
